Organism: Homo sapiens
Source: Harmonizome dataset CCLE Cell Line Gene CNV Profiles
Set type: cell line
Association: gene-cell line associations by copy number variation of gene across cell lines
Measurement: copy number variation by microarray

High copy number (309):
XIAP, ENOX2, MBNL3, LOC100129520, SMYD3, ARHGAP36, FRMD7, RAP2C, STAG2, STK26, C18orf61, EPB41L4A, CPNE8, ZNF280C, RAB33A, GPR119, SLC25A14, RBMX2, MIR18B, SPANXB1, SOX3, USP26, MIR320D2, SMIM10L2A, SMIM10L2B,
MIR363, CDR1, ACTRT1, SRD5A1P1, PHF6, SPANXN4, MCF2, GPR101, MIR92A2, MAP7D3, CXorf66, MIR450A1, MIR450A2, MIR890, DCAF12L2, LINC00632, MIR424, ADGRG4, CT55, F9, LINC00892, FHL1, MIR20B, ATP11C, SEMA6D,
CD40LG, FGF13, FIRRE, MIR888, ZNF75D, RTL8C, RTL8A, RTL8B, OR13H1, ETDB, MIR542, SLITRK2, MAGEC2, GPC4, MIR450B, INTS6L, MIR934, MIR891B, MIR505, MIR891A, MOSPD1, MIR503HG, ZNF449, LINC00629, MAGEC1,
THOC2, PABIR2, PABIR3, SMIM10, IGSF1, MMGT1, ARHGEF6, MIR504, HPRT1, MIR892B, MIR892A, TFDP3, MIR106A, MIR503, HS6ST2-AS1, MIR19B2, SLC9A6, CCDC160, FGF13-AS1, ZIC3, PLAC1, RSPH14, GNAZ, GPC3, FHAD1,
DEFB125, TMEM231, RBM34, SNORA14B, TOMM20, PRR32, DCAF12L1, MIR514A1, AIFM1, MIR507, MIR508, MIR506, MIR514B, MIR510, MIR509-2, MIR509-3, MIR509-1, OCRL, APLN, ZDHHC9, BCORL1, XPNPEP2, ELF4, SASH3, UTP14A,
SMARCA1, IGSF9B, FMR1-AS1, RBMX, FMR1NB, MIR548I4, MAGEC3, SPANXC, CT45A6, VGLL1, SNORD61, FMR1, SLITRK4, UBE2NL, SPANXN3, HTATSF1, HS6ST2, SPANXN2, SPANXD, LDOC1, BRS3, CHST5, SLC6A13, B3GALT2, CPLX1,
ARHGAP11B, SH2D1A, CT45A5, CT45A2, SAGE1, SPANXN1, SPAG16, GLOD4, CT45A3, EYA2, NEFH, BIN1, STK10, BUB1, CT45A1, MAMLD1, EOLA2-DT, MIR2114, FGF7P3, MIR514A2, MIR514A3, PVALEF, MTM1, EOLA2, MAGEA11,
OPCML, EOLA1-DT, IDS, MTMR1, CD99L2, HMGB3, TMEM185A, TMEM178B, SLC25A33, CCNY, SPATA31A1, PNMA3, CSAG1, EOLA1, MIR105-1, MAGEA12, MIR4330, MIR767, MAGEA5P, MAGEA6, MAGEA3, MIR105-2, PNMA5, BGN, GABRQ,
MAGEA8, PRAMEF20, PRRG3, MAGEA4, MAGEA10, FATE1, CETN2, LOC100533997, NSDHL, GPR50, GABRE, VMA21, CNGA2, AFF2, MIR452, SLC6A8, CCNQ, BCAP31, SSR4, IDH3G, ZFP92, DUSP9, PLXNB3, PDZD4, PNCK,
SRPK3, ABCD1, L1CAM, PRR5, ZNF185, PASD1, ZNF275, MAGEA1, AVPR2, ATP2B3, HAUS7, NAA10, RENBP, FAM3A, MIR664B, SNORA36A, SNORA56, GAB3, CTAG2, DKC1, CMC4, MTCP1, FUNDC2, BRCC3, RAB39B,
CLIC2, TMLHE, G6PD, IKBKG, TREX2, GABRA3, CCND2, TKTL1, IRAK1, OPN1MW, MIR3202-2, OPN1MW2, MIR718, OPN1LW, TMEM187, MIR3202-1, TEX28, HCFC1, ARHGAP4, SNORA70, RPL10, MPP1, SMIM9, F8, EMD,
FLNA, MECP2, TAFAZZIN, SLC10A3, DNASE1L1, CLEC18C, GALNTL6, PLXNA3, GDI1, FAM50A, UBL4A, LAGE3, ATP6AP1, VBP1, LMTK1, SPATA6, MCEE, OR51A4, NCOA7, HERC2P2, DISC1, PRR5-ARHGAP8, TENM1, SV2C, GUCY1B2,
TSNAX-DISC1, OR51A2, TTTY22, SPATA31A6, ZNF285, SYT2, FAM153A, RPTOR, SPANXA2-OT1

Low copy number (163):
PLCE1, LRATD2, PCAT1, CASC8, POU5F1B, TRIB1, DIAPH2, ZNF572, LINC00964, SQLE, WASHC5, LINC00861, NSMCE2, LOC284294, INTS3, CASP8, TRAK2, SPINT4, PRKCB, FLACC1, ERLIN1, CUTC, NKX2-3, SLC25A28, ENTPD7,
COX15, CNNM1, GOT1, R3HCC1L, MIR1287, HPS1, MIR4685, CPN1, CYP2C8, PLCE1-AS1, TBC1D12, DNMBP-AS1, NOC3L, PYROXD2, HELLS, ABCC2, MTSS1, LCOR, ACSM6, BLNK, CC2D2B, ENTPD1, GOLGA7B, MARVELD1, CRTAC1,
C10orf62, ANKRD2, UBTD1, CYP2C19, DNMBP, FRAT1, FRAT2, GRIA3, OPALIN, CCNJ, TCTN3, DNTT, MIR3157, ZNF518A, AVPI1, MORN4, PI4K2A, PGAM1, EXOSC1, HOGA1, ZDHHC16, CYP2C9, CYP2C18, MMS19, SLIT1-AS1,
SORBS1, TM9SF3, ARHGAP19, SFRP5, ZFYVE27, NUTM2A, ALDH18A1, PDLIM1, RPP30, ANKRD1, RRP12, PIK3AP1, IFIT5, SLC35G1, PIPSL, LOXL4, MIR346, KIF20B, FLJ37201, LINC00865, SLC13A1, MIR107, SLC16A12, WAPL, HTR7,
MARCHF5, MARK2P9, HHEX, CYP26A1, FRA10AC1, FAM245A, CYP26C1, CEP55, NUTM2D, PANK1, IFIT1B, IFIT1, BTAF1, FGFBP3, PPP1R3C, NUDT9P1, TNKS2, CPEB3, EXOC6, LGI1, PCGF5, IFIT3, OPN4, HECTD2, NPSR1,
GRID1-AS1, FAM25A, GLUD1, ARHGAP19-SLIT1, IFIT2, TLL2, LINC00502, INPP4B, FFAR4, RBP4, MMRN2, SNCG, ADIRF, PDE6C, HECTD2-AS1, AGAP11, MIR4679-1, MIR4679-2, KIF11, BMPR1A, IDE, MIR4678, DEFB131A, FAS, FAS-AS1,
MINPP1, LIPF, STAMBPL1, ANKRD22, ACTA2, LIPN, LDB3, LIPJ, MYOF, LCE3D, LIPM, SLIT1, NPSR1-AS1

Gene list: SUDHL10
